irondependent
Homo sapiens, Harmonizome dataset GeneRIF Biological Term Annotations

Set type: biological term
Association: gene-biological term associations from literature-supported statements describing functions of genes
Measurement: association by literature curation

Genes (15):
IREB2, ABCA4, PAH, FTMT, SLC40A1, PHYHD1, RBCK1, ACO1, TP53, ISCU, ELN, HIF1A, MYC, FXN, SLC11A2
